baclofen
Homo sapiens, DSigDB

Evidence: ChEMBL activity

Targets (2):
- NFE2L2 (NFE2 like bZIP transcription factor 2): Potency 9200.0 nM
- NFKB1 (nuclear factor kappa B subunit 1): Potency 5623.4 nM
